Organism: Mus musculus
Source: miEAA, miRTarBase mature

microRNAs (1):
mmu-miR-15a-5p

microRNA set: Sptlc1
